Organism: Homo sapiens
Source: ChEA3 tissue library, adipose
Content: genes co-expressed with the factor in samples of this tissue

Co-expressed genes (300):
ATG2B, BTAF1, ZBTB11, ZNF451, ZNF621, PIKFYVE, BRWD3, BRWD1, XRN1, MON2, VPS13A, UBR5, KIDINS220, TTC21B, AVL9, MTR, ZNF776, RELCH, SETX, TOGARAM1, ZNF417, LTN1, ZDBF2, MKLN1, DDX6,
MAP3K2, ZNF292, KANSL1L, SPAG9, USP45, RIF1, BRAF, AHCTF1, CLASP2, CDK13, ZNF354C, SPG11, RBAK, NPAT, KLHL28, ZNF780B, TMEM161B, ZNF736, RAB3GAP2, SPICE1, SCAF11, TRAPPC11, PTAR1, ZNF615, CCNT1,
TRIP12, ICE1, ZNF197, CCDC186, FBXO38, AKAP11, KDM4C, ATM, USP47, UBR1, BLTP1, TASOR, ANGEL2, ZNF780A, HCFC2, DMXL1, YTHDC2, INO80D, SENP6, ZNF587, ATAD2B, ZNF441, XPO4, KDM5A, CTD-2245F17.3,
ZNF708, CPD, PHF20L1, UBR2, WASHC4, SLC26A2, PRDM5, DCP2, DICER1, ZKSCAN8, MCM9, FNIP1, TRAF6, EXOC8, SOCS4, ALPK1, THUMPD1, CH17-472G23.4, USP31, ZNF136, RP11-762H8.2, PAXBP1, ZNF808, N4BP2L2, LRP6,
SMC5, DZIP3, ZBTB41, ZC3H11A, ZMYM1, SLC30A4, ZNF141, ZNF84, ZNF587B, FBXW7, JMY, SBNO1, TBL1XR1, FNDC3A, PIK3C2A, NSD3, MINDY2, MED13L, ZBTB44, ITCH, RALGAPB, PCF11, ELK4, EDRF1, NR2C2,
PPIP5K2, N4BP2, ZNF24, TTC17, VCPIP1, DDHD1, HEATR5B, DOP1A, SMAD4, ZMYM6, VPS13C, ZNF236, DYRK1A, TRPM7, HIPK3, ARHGAP5, CEP290, TMED8, ZBTB34, CAMSAP2, RP11-632K20.7, MBTD1, ZNF626, DIS3, PFN1P2,
TUT4, FRYL, GPATCH2L, CEP162, BCLAF1, DNAJC24, PHC3, ANKIB1, ZNF800, PDS5A, UBR3, EFCAB13, ELF2, SAMD8, RASA2, ZNF264, CLOCK, TPP2, PPP6R3, BDP1, ZZZ3, POLK, TUT7, GIGYF2, ZNF655,
AQR, XIAP, USP34, ZFYVE16, APPL1, KRIT1, ZC3H12C, MLH3, ZNF507, PUS7L, CHD9, NAA16, MED13, ZNF160, LYST, APPBP2, RAPGEF6, ZNF75D, ZDHHC21, ZNF148, PHACTR2, PLEKHA5, MIB1, GCC2, SECISBP2,
INPP4A, DGKH, MYSM1, RLIM, SLFN12, ZNF107, KLHL24, SLK, ALS2, ZNF224, PROX2, ZNF623, CCNT2, RANBP2, TEP1, PPM1K, PCNX1, CEP350, DNAJB14, AP1G1, NUFIP2, SMAD5, MDM4, ZNF549, CSPP1,
CRYBG3, ESYT2, CEP135, RSBN1, RLF, RC3H2, OGT, UBE3A, MCC, ARHGAP12, BIRC6, PEX1, PKN2, ZBTB24, GON4L, RNMT, ATF7IP, FGD4, SKIC3, ZNF644, KDM7A, ZBTB10, ZNF81, B4GALNT2, HERC1,
RUFY2, LATS1, SP1, ZNF611, ZNF514, ERCC6L2, USP9X, TTC3, G2E3, NF1, RB1CC1, RBMS3, TNKS, DENND4C, INTS2, BTBD8, CHD6, AASS, AFF4, SGK3, LIN54, TARBP1, UBE4A, VPS50, NAA25,
RABGAP1L, ZNF529, ANKRD26, CCDC14, MDN1, FMO5, FANCM, STAG1, CTDSPL2, VPS13D, ZFC3H1, ZNF280D, PLEKHA8, ACAP2, PWWP2A, UBN2, ZBTB37, TMEM106B, HYCC2, FAM106A, FAT4, SMG1, FHIP2A, ZNF12, ARFGEF2

Transcription factor: ZNF841 (zinc finger protein 841)
